# ESRRB (estrogen related receptor beta)

Organism: Homo sapiens
Source: ChEA3 tissue library, cervix
Content: genes co-expressed with the factor in samples of this tissue

Co-expressed genes (300):
MEIS3, HAPLN1, SERP2, JAM3, DRD2, NPTX2, RANP4, GSTA4, CD99, DPYSL4, SDHDP6, BNC2, FAM131B, TRIM9, FBXO10, RP11-178C3.8, ID4, HSD17B14, RP11-404K5.2, CH17-472G23.1, LHCGR, GSC, CPZ, SHISA4, PURG,
AC005740.4, MAGED4B, SOBP, BEND6, UCHL1, IKBKGP1, TUBB3, NR2F1, IQSEC3P1, RP11-974F13.1, SLIT2, CRHR1, PLBD2, KCNC1, TECTA, CYP39A1, GJA1, ELOBP2, ZCCHC14, MAGED4, AC026150.6, EFNB3, MEX3A, CRACD, ELFN1,
PDGFRL, STIMATE, ZNF853, NBL1, XPNPEP2, RP11-1180F24.1, MRPL9P1, CLMP, TEAD2, PKMP3, ZNF454, C6orf89, LRRC66, GTF2IP4, FYCO1, APBB1, MAP1A, COL5A2, ANTXR1, PNPLA7, FBH1, PROS1, FBLN1, ADAM23, FAM20A,
SAP30L, EBF3, HOXD13, HSD3B2, CH507-236L23.2, CH507-338C24.2, TULP3, ZEB1, TPP1, SNX1, ZNF502, RBFOX2, CTSF, PAM, SMARCA1, DLGAP3, GABRR2, EIF4G3, EPHA8, ARHGAP36, CLIP3, PCMTD2, ALAD, SALL1, PDGFRA,
C8orf48, FBLL1, MXRA8, MAP6, TMEM150C, GAB2, RET, SETD7, ZNF781, ANGPTL2, KANK2, CXCL12, TOP2B, AXIN2, CEMIP, WT1, PRKAR2B, MTCL3, HSDL1, PTH1R, FAM90A11, METTL24, MGARP, TMEM196, MASP1,
AC026369.1, BACE1, RNF144A, CD248, HGF, ZFHX4, GPC6, FAM8A1, NID2, TCF21, PF4V1, ADAMTS5, ABCA8, UBE2D3P3, RANBP10, CNTNAP3P1, TWIST1, HSPB6, BCL2L10, CALCOCO1, NOXRED1, RP11-677M14.5, TMOD1, RP11-49C9.2, PGM5P4,
TIMP2, GOLGA6L5P, RHOQ, FAM162B, CLDN23, CNRIP1, DUSP26, OR13E1P, CAMK1G, CNTN4, PBXIP1, PCDHB5, GTF2IP1, EIF3A, SOX4, CPXM1, HOXD12, DIXDC1, PCDHB4, MBTPS1, C1S, SPHKAP, CAPN6, ASAP3, RERE,
PWWP3B, FGF7, PRRX1, SPON2, C11orf87, SNCA, WNT2, ALDH1A1, SLC46A2, NPR2, TMEFF1, VAT1L, GNL1, PCDHA7, SLC40A1, MSTN, SMPDL3A, GPRASP1, KLF14, C1R, SAMD14, MMP21, PCDHB3, CCKBR, LGI2,
ADAM33, SPMAP2L, RBMXP4, NDN, ATP8B2, ZNF711, EML1, SLC45A1, PLPP4, CLIC4, VPS37D, ALMS1P1, COL24A1, LRRTM1, DCN, RP11-578F21.10, PCDHA6, TBC1D3E, LTBP1, CCDC184, SH3PXD2B, RP11-798K23.5, DCAF12L2, SERPINF1, ST6GALNAC5,
PENK, CFL1P6, DIRC1, ODAD2, RP11-137N23.1, COL11A1, NID1, RASL12, C5orf24, CACNA2D2, FNDC4, HFM1, TTC3, ZDHHC7, FMOD, MMP2, EMILIN1, NKX6-1, USP17L11, VAT1, PCDHB7, SPATA22, LOC100421166, CRYM, LRCH2,
SHISAL1, HEPH, MEOX2, ZMYND12, USP46, COL1A2, AC011043.1, ZCCHC24, AC004754.3, EFEMP2, TCEAL2, PTGDR, RAB9B, GPSM1, GOLGA6L3P, LHFPL3, CYBRD1, GPR88, FAIM2, MAGED1, APPL2, MYOC, PCDHA3, SOCS5, CTSO,
RP11-566K19.5, SYNDIG1, KL, GAS1, AC018638.1, SLC26A10P, SSC5D, IRS1, CHD3, TRPC3, EPYC, ADAM11, NDNF, DIRAS3, STON1, PIP4K2B, RP11-172C16.4, SLC2A10, PAMR1, PTGFR, CCDC92, RSPO1, CALD1, STK38, TRPC4
